Phenotype: posterior pronephric duct
Species: Danio rerio
Database: ZFIN single-gene phenotypes, by affected structure or process
Description: Most posterior portion of the pronephric duct (or tubule as described by Wingert et al, 2007) which ends at the cloacal chamber at the pronephric duct opening.
Identifier: ZFA:0001623
Synonyms: posterior pronephric ducts
Parent terms: is a anatomical entity; is a duct; part of pronephric duct
Aspect: zebrafish anatomy

Genes whose perturbation gives this phenotype (7):
- cdx4 (caudal type homeobox 4): (decreased length) cdx4<tv205c/tv205c> (TU) ZDB-PUB-071029-9
- ruvbl2 (RuvB-like AAA ATPase 2): (motile cilium immobile) ruvbl2<hi2394Tg/hi2394Tg> ZDB-PUB-130726-12
- cep20 (centrosomal protein 20): (cilium decreased length) cep20<zf3083/zf3083> ZDB-PUB-181127-82
- nphp4 (nephronophthisis 4): (bent) zf106Tg + MO3-nphp4 + MO4-tp53 ZDB-PUB-110602-26
- ahi1 (Abelson helper integration site 1): (lacks all parts of type posterior pronephric duct motile cilium) ahi1<lri46/lri46> ZDB-PUB-170125-1
- yap1 (Yes1 associated transcriptional regulator): (morphology) zf34Tg + MO2-yap1 ZDB-PUB-150711-6
- dnaaf11 (dynein axonemal assembly factor 11): (motile cilium decreased speed) dnaaf11<hi3308Tg/hi3308Tg> ZDB-PUB-130726-12
